LAP3
Homo sapiens, miEAA, NPInter mature

microRNAs (11):
hsa-miR-4325, hsa-miR-513c-5p, hsa-miR-1290, hsa-miR-492, hsa-miR-1287-5p, hsa-miR-625-3p, hsa-miR-183-3p, hsa-miR-514b-3p, hsa-miR-651-5p, hsa-miR-516a-3p, hsa-miR-1237-3p
